# righting reflex

Organism: Homo sapiens
Source: Gene Ontology annotations
Aspect: biological process
Evidence codes: IEA electronic annotation

A reflex process in which an animal immediately tries to turn over after being placed in a supine position.

Genes annotated directly (2):
- NPSR1 (neuropeptide S receptor 1): involved in, IEA
- SHANK1 (SH3 and multiple ankyrin repeat domains 1): involved in, IEA

Identifier: GO:0060013
Synonyms: righting response
Parent terms: is a reflex
